Organism: Homo sapiens
Source: DisGeNET, all sources
Class: Disease or Syndrome

Score 0.3 or more (1):
IFNG

Score 0.1 to 0.3 (10):
CCL2, CD86, CSF2, ACE, IL4, NOS3, CCL5, CCL7, EYA1, NSMCE3

Score below 0.1, mostly text-mined (82):
- IL17A (interleukin 17A)
- CXCL8 (C-X-C motif chemokine ligand 8)
- IL10 (interleukin 10)
- TNFRSF8 (TNF receptor superfamily member 8)
- CXCR3 (C-X-C motif chemokine receptor 3)
- HIF1A (hypoxia inducible factor 1 subunit alpha)
- IL6 (interleukin 6)
- CXCL10 (C-X-C motif chemokine ligand 10)
- MMP7 (matrix metallopeptidase 7)
- SIX1 (SIX homeobox 1)
- TGFB1 (transforming growth factor beta 1)
- TIMP1 (TIMP metallopeptidase inhibitor 1)
- VEGFA (vascular endothelial growth factor A)
- NOD2 (nucleotide binding oligomerization domain containing 2)
- SIX5 (SIX homeobox 5)
- CCR2 (C-C motif chemokine receptor 2)
- BCL6 (BCL6 transcription repressor)
- BDNF (brain derived neurotrophic factor)
- BMP4 (bone morphogenetic protein 4)
- BMP7 (bone morphogenetic protein 7)
- C5AR1 (complement C5a receptor 1)
- CALB2 (calbindin 2)
- CAMP (cathelicidin antimicrobial peptide)
- CD28 (CD28 molecule)
- CD40LG (CD40 ligand)
- CD59 (CD59 molecule (CD59 blood group))
- CHI3L1 (chitinase 3 like 1)
- LTB4R (leukotriene B4 receptor)
- CSF1 (colony stimulating factor 1)
- VCAN (versican)
- DEFB4A (defensin beta 4A)
- DPP4 (dipeptidyl peptidase 4)
- DSG2 (desmoglein 2)
- EGFR (epidermal growth factor receptor)
- ELANE (elastase, neutrophil expressed)
- ELN (elastin)
- NR3C1 (nuclear receptor subfamily 3 group C member 1)
- GZMB (granzyme B)
- HGF (hepatocyte growth factor)
- HLA-A (major histocompatibility complex, class I, A)
- HMGB1 (high mobility group box 1)
- ICAM1 (intercellular adhesion molecule 1)
- IL2 (interleukin 2)
- IL13 (interleukin 13)
- KIR2DS5 (killer cell immunoglobulin like receptor, two Ig domains and short cytoplasmic tail 5)
- LCN1 (lipocalin 1)
- MBL2 (mannose binding lectin 2)
- MCAM (melanoma cell adhesion molecule)
- CXCL9 (C-X-C motif chemokine ligand 9)
- MMP8 (matrix metallopeptidase 8)
- MMP9 (matrix metallopeptidase 9)
- MUC1 (mucin 1, cell surface associated)
- SERPINE1 (serpin family E member 1)
- PDC (phosducin)
- ABCB1 (ATP binding cassette subfamily B member 1)
- PIK3CD (phosphatidylinositol-4,5-bisphosphate 3-kinase catalytic subunit delta)
- RAG1 (recombination activating 1)
- CXCL12 (C-X-C motif chemokine ligand 12)
- SELE (selectin E)
- SFTPD (surfactant protein D)
- PRDX2 (peroxiredoxin 2)
- TLR4 (toll like receptor 4)
- TNF (tumor necrosis factor)
- CXCR4 (C-X-C motif chemokine receptor 4)
- SOCS3 (suppressor of cytokine signaling 3)
- ROCK2 (Rho associated coiled-coil containing protein kinase 2)
- GOSR2 (golgi SNAP receptor complex member 2)
- NUDT6 (nudix hydrolase 6)
- KLRK1 (killer cell lectin like receptor K1)
- CABIN1 (calcineurin binding protein 1)
- CD274 (CD274 molecule)
- IL23A (interleukin 23 subunit alpha)
- ANLN (anillin, actin binding protein)
- CDCA8 (cell division cycle associated 8)
- IL26 (interleukin 26)
- MIR17HG (miR-17-92a-1 cluster host gene)
- MIR323A (microRNA 323a)
- PLF (Pulmonary function)
- MIR503 (microRNA 503)
- SFTPA1 (surfactant protein A1)
- LINC01672 (long independently transcribed non-coding RNA 1672)
- KLRC4-KLRK1 (KLRC4-KLRK1 readthrough)

Disease: Bronchiolitis Obliterans
UMLS: C0006272
